# decreased circulating ornithine level

Organism: Mus musculus
Source: Mouse Genome Informatics, Mammalian Phenotype annotations of single-gene genotypes

reduction in the amount per unit of blood of ornithine, an amino acid only rarely found in proteins, but which is important in living organisms as an intermediate in the reactions of the urea cycle and in arginine biosynthesis

Genes whose perturbation gives this phenotype (3):
- Arg1 (arginase, liver): Arg1<tm1Rki>/Arg1<tm1Rki> PMID:12052859
- Oat (ornithine aminotransferase): Oat<tm1Dva>/Oat<tm1Dva> PMID:7550347
- Otc (ornithine transcarbamylase): Otc<spf>/Y PMID:8750014

Identifier: MP:0030651
Synonyms: hypoornithinaemia; hypoornithinemia; reduced circulating ornithine level
Parent terms: is a decreased circulating amino acid level; is a decreased ornithine level; is a abnormal circulating ornithine level
